GO term: regulation of generation of precursor metabolites and energy
Species: Sus scrofa
Database: Gene Ontology annotations
Description: Any process that modulates the frequency, rate or extent of the chemical reactions and pathways resulting in the formation of precursor metabolites, substances from which energy is derived, and the processes involved in the liberation of energy from these substances.
Identifier: GO:0043467
Parent terms: is a regulation of metabolic process
Regulates: regulates generation of precursor metabolites and energy
Child terms with annotated genes: regulation of glycolytic process (30); regulation of pentose-phosphate shunt (1); regulation of cellular respiration (24); regulation of fermentation (1); regulation of glycogen metabolic process (19); regulation of mitochondrial ATP synthesis coupled electron transport (1)
Aspect: biological process
Evidence codes: IEA electronic annotation

Genes annotated directly (2):
- CXXC5 (CXXC finger protein 5): involved in, IEA
- CHCHD2 (coiled-coil-helix-coiled-coil-helix domain containing 2): involved in, IEA

Further genes annotated to more specific terms (69):
- A0A5G2R965
- ABCD1 (ATP binding cassette subfamily D member 1)
- ACTN3 (actinin alpha 3)
- APP (amyloid beta precursor protein)
- CBFA2T3 (CBFA2/RUNX1 partner transcriptional co-repressor 3)
- CDK1 (cyclin dependent kinase 1)
- DYRK2 (dual specificity tyrosine phosphorylation regulated kinase 2)
- ENPP1 (ectonucleotide pyrophosphatase/phosphodiesterase 1)
- EP300 (E1A binding protein p300)
- EPM2AIP1 (EPM2A interacting protein 1)
- ETFRF1 (electron transfer flavoprotein regulatory factor 1)
- FBP1 (fructose-bisphosphatase 1)
- FLCN (folliculin)
- HDAC4 (histone deacetylase 4)
- HIF1A (hypoxia inducible factor 1 subunit alpha)
- IFNAR1 (interferon alpha and beta receptor subunit 1)
- IFNLR1 (interferon lambda receptor 1)
- IGF1 (insulin like growth factor 1)
- IL10RB (interleukin 10 receptor subunit beta)
- INPP5K (inositol polyphosphate-5-phosphatase K)
- INS (insulin)
- INSR (insulin receptor)
- IRS1 (insulin receptor substrate 1)
- IRS2 (insulin receptor substrate 2)
- ISCU (iron-sulfur cluster assembly enzyme)
- JMJD8 (jumonji domain containing 8)
- MLXIPL (MLX interacting protein like)
- NCOR1 (nuclear receptor corepressor 1)
- NOP53 (NOP53 ribosome biogenesis factor)
- NUPR1 (nuclear protein 1, transcriptional regulator)
- OGT (O-linked N-acetylglucosamine (GlcNAc) transferase)
- P2RX7 (purinergic receptor P2X 7)
- PASK (PAS domain containing serine/threonine kinase)
- PFKFB1 (6-phosphofructo-2-kinase/fructose-2,6-biphosphatase 1)
- PHKA1 (phosphorylase kinase regulatory subunit alpha 1)
- PINK1 (PTEN induced kinase 1)
- PNPT1 (polyribonucleotide nucleotidyltransferase 1)
- PPARA (peroxisome proliferator activated receptor alpha)
- PPP1R3A (protein phosphatase 1 regulatory subunit 3A)
- PPP1R3B (protein phosphatase 1 regulatory subunit 3B)
- PPP1R3C (protein phosphatase 1 regulatory subunit 3C)
- PPP1R3D (protein phosphatase 1 regulatory subunit 3D)
- PPP1R3E (protein phosphatase 1 regulatory subunit 3E)
- PPP1R3F (protein phosphatase 1 regulatory subunit 3F)
- PPP1R3G (protein phosphatase 1 regulatory subunit 3G)
- PPP2CA (protein phosphatase 2 catalytic subunit alpha)
- PRELID1 (PRELI domain containing 1)
- PRKAA1 (protein kinase AMP-activated catalytic subunit alpha 1)
- PRKAG1 (protein kinase AMP-activated non-catalytic subunit gamma 1)
- PRKAG3 (protein kinase AMP-activated non-catalytic subunit gamma 3)
- PRXL2C (peroxiredoxin like 2C)
- PSEN1 (presenilin 1)
- PTH (parathyroid hormone)
- RHOA (ras homolog family member A)
- SHMT2 (serine hydroxymethyltransferase 2)
- SIRT3 (sirtuin 3)
- SIRT6 (sirtuin 6)
- SLC25A33 (solute carrier family 25 member 33)
- SLC2A6 (solute carrier family 2 member 6)
- SRC (SRC proto-oncogene, non-receptor tyrosine kinase)
- STARD7 (StAR related lipid transfer domain containing 7)
- TEFM (transcription elongation factor, mitochondrial)
- TIGAR (TP53 induced glycolysis regulatory phosphatase)
- TRAP1 (TNF receptor associated protein 1)
- TRIM63 (tripartite motif containing 63)
- UCHL1 (ubiquitin C-terminal hydrolase L1)
- UQCC2 (ubiquinol-cytochrome c reductase complex assembly factor 2)
- VCP (valosin containing protein)
- ZBTB7A (zinc finger and BTB domain containing 7A)
